Organism: Homo sapiens
Source: Enrichr library Orphanet Augmented 2021
Set type: genes associated with a disease
Resource: http://www.orphadata.org/

Genes (114):
APOBEC4, KIF27, FAM47E, SPATA6L, TCTN1, VWA3A, LRRC74B, CIBAR2, CFAP251, STK33, CCDC13, DRC9, ICA1L, AK9, DCDC1, TMEM212, KIF6, DRC3, CFAP206, DNAH9, KPNA5, CFAP74, EFCAB6, SNTN, MAP3K19,
CFAP43, SPEF2, CCDC30, CFAP65, FAM81B, TMEM232, CCDC146, DNAI4, TTLL9, PPIL6, SLC26A8, TEX9, CFAP44, SLC15A2, ANKUB1, COL28A1, KIAA2012, FER1L5, CAPS2, ODF2L, CFAP70, LDLRAD1, RPAP2, FAM227A, HYDIN,
ARMC2, DNAH6, CIMIP5, EFHC1, CCDC191, CFAP54, SPATA17, TTC34, MYCBPAP, TOGARAM2, DNAH2, DNAL1, TTC29, WDPCP, DNAH7, DNAH12, TTC21A, C8orf34, ADGB, FAM228B, ZNF471, EFCAB12, FBXO15, ERICH3, CFAP100,
TSPAN19, NEK5, CCDC122, RSPH10B2, AK7, ARMC3, DRC7, WDR93, ECT2L, DNAH17, INTU, RSPH10B, CFAP69, SEPTIN12, EPPIN, CDC20B, FSIP2, FRK, LRTOMT, ZNF19, CEP126, DNAH1, TEKT1, ADAM32, DNAI7,
CATSPER1, C2orf81, CCDC148, NWD1, SPAG17, CAPS, MAK, CCDC180, NME9, MIPOL1, CCDC125, DNAAF1, CFAP107, CFAP221

Gene list: Non-syndromic male infertility due to sperm motility disorder ORPHA:276234
